hyperlysinemia
Rattus norvegicus, Rat Genome Database disease ontology annotations

An amino acid metabolic disorder that involves an abnormal increase of lysine in the blood.

Identifier: DOID:9274
Synonyms: AASS-related disorder; familial hyperlysinemia; familial hyperlysinemias; hyperlysinemias; hyperlysinemia type I; Hyperlysinuria With Hyperammonemia
Parent terms: is a Metabolic Brain Diseases, Inborn; is a amino acid metabolic disorder
Child terms with annotated genes: Lysine Intolerance (1)
Evidence codes: ISO sequence orthology

Genes annotated directly (3):
- Aass (aminoadipate-semialdehyde synthase): ISO from CTD; ISO from OMIM; ISO from ClinVar PMID:23570448
- Nadk2 (NAD kinase 2, mitochondrial): ISO from ClinVar PMID:25741868
- Slc7a2 (solute carrier family 7 member 2): ISO from ClinVar PMID:25741868
